peripheral nervous system neuron development (GO:0048935)
Drosophila melanogaster, FlyEnrichr library GO Biological Process 2018

Set type: genes annotated to a Gene Ontology biological process

Genes (10):
dl, Rel, Ube3a, Dif, Trim9, Tollo, egh, Dredd, dila, fra
